positive regulation of viral genome replication
Rattus norvegicus, Gene Ontology annotations

Any process that activates or increases the frequency, rate or extent of viral genome replication.

Identifier: GO:0045070
Synonyms: up regulation of viral genome replication; up-regulation of viral genome replication; upregulation of viral genome replication
Parent terms: is a regulation of viral genome replication; is a positive regulation of viral process
Regulates: positively regulates viral genome replication
Child terms with annotated genes: positive regulation of single stranded viral RNA replication via double stranded DNA intermediate (2)
Aspect: biological process
Evidence codes: IEA electronic annotation; ISO sequence orthology; ISS sequence or structural similarity

Genes annotated directly (4):
- Adarb1 (adenosine deaminase, RNA-specific, B1): involved in, ISS; ISO
- Adar (adenosine deaminase, RNA-specific): involved in, ISS; ISO
- Tarbp2 (Tarbp2 subunit of RISC loading complex): involved in, ISS; ISO
- Vapb (VAMP associated protein B and C): involved in, ISS; IEA; ISO

Genes annotated directly: involved in, ISO (13):
- Cnot7 (CCR4-NOT transcription complex, subunit 7)
- Ddb1 (damage-specific DNA binding protein 1)
- Ddx3x (DEAD-box helicase 3, X-linked)
- Fkbp6 (FKBP prolyl isomerase family member 6)
- Gbp7 (guanylate binding protein 7)
- Pabpc1 (poly(A) binding protein, cytoplasmic 1)
- Pde12 (phosphodiesterase 12)
- Pkn2 (protein kinase N2)
- Ppia (peptidylprolyl isomerase A)
- Ppial4d (peptidylprolyl isomerase A (cyclophilin A)-like 4D)
- Ppid (peptidylprolyl isomerase D)
- Ppie (peptidylprolyl isomerase E)
- Stau1 (staufen double-stranded RNA binding protein 1)

Genes annotated directly: involved in, IEA; ISO (9):
Hacd3, Nr5a2, Srpk1, Srpk2, Ppih, Notch1, Tmem39a, Larp1, Rad23a

Further genes annotated to more specific terms (2):
Top2a, Top2b
